# histone H2AR3 methyltransferase activity

Organism: Mus musculus
Source: Gene Ontology annotations
Aspect: molecular function
Evidence codes: IDA direct assay; IEA electronic annotation; ISO sequence orthology; ISS sequence or structural similarity

Catalysis of the reaction: S-adenosyl-L-methionine + (histone H2A)-arginine (position 3) = S-adenosyl-L-homocysteine + (histone H2A)-N-methyl-arginine (position 3). This reaction is the addition of a methyl group to the arginine residue at position 3 of histone H2A.

Genes annotated directly (2):
- Prmt5 (protein arginine N-methyltransferase 5): enables, IDA PMID:16699504
- Prmt6 (protein arginine N-methyltransferase 6): enables, ISS; IEA; ISO

Identifier: GO:0070612
Synonyms: histone H2AR3 arginine methyltransferase activity; histone methylase activity (H2A-R3 specific); histone methyltransferase activity (H2A-R3 specific); histone-arginine N-methyltransferase activity (H2A-R3 specific); histone-H2AR3 methyltransferase activity
Parent terms: is a protein-arginine N-methyltransferase activity; is a histone H2A methyltransferase activity
